N-acetylglucosamine transport
Candida albicans SC5314, Gene Ontology annotations

The directed movement of N-acetylglucosamine into, out of or within a cell, or between cells, by means of some agent such as a transporter or pore.

Identifier: GO:0015764
Parent terms: is a carbohydrate derivative transport
Aspect: biological process
Evidence codes: IDA direct assay; IMP mutant phenotype; ISS sequence or structural similarity

Genes annotated directly (1):
- NGT1 (Ngt1p): acts upstream of or within, IDA PMID:17192409; IMP PMID:17192409; ISS PMID:19055746
